Organism: Homo sapiens
Source: Harmonizome dataset HuGE Navigator Gene-Phenotype Associations
Set type: phenotype
Association: gene-phenotype associations by automated GWAS curation
Measurement: genetic association by text-mining

Genes (53):
- XRCC1 (X-ray repair cross complementing 1)
- APOB (apolipoprotein B)
- NOS3 (nitric oxide synthase 3)
- IL10 (interleukin 10)
- PPARD (peroxisome proliferator activated receptor delta)
- MPO (myeloperoxidase)
- PPARG (peroxisome proliferator activated receptor gamma)
- CETP (cholesteryl ester transfer protein)
- ESR1 (estrogen receptor 1)
- IL13 (interleukin 13)
- IL1B (interleukin 1 beta)
- MGMT (O-6-methylguanine-DNA methyltransferase)
- CXCL8 (C-X-C motif chemokine ligand 8)
- CCNH (cyclin H)
- RAD23B (RAD23 nucleotide excision repair protein B)
- IL1A (interleukin 1 alpha)
- VEGFA (vascular endothelial growth factor A)
- CXCR2 (C-X-C motif chemokine receptor 2)
- CCKAR (cholecystokinin A receptor)
- CCK (cholecystokinin)
- CYP2C19 (cytochrome P450 family 2 subfamily C member 19)
- APEX1 (apurinic/apyrimidinic endodeoxyribonuclease 1)
- ERCC1 (ERCC excision repair 1, endonuclease non-catalytic subunit)
- OGG1 (8-oxoguanine DNA glycosylase)
- XRCC3 (X-ray repair cross complementing 3)
- CYP2A6 (cytochrome P450 family 2 subfamily A member 6)
- IL16 (interleukin 16)
- RNASEL (ribonuclease L)
- AR (androgen receptor)
- KDR (kinase insert domain receptor)
- TGFB1 (transforming growth factor beta 1)
- NFKBIL1 (NFKB inhibitor like 1)
- KRAS (KRas proto-oncogene, GTPase)
- IL4 (interleukin 4)
- CXCR1 (C-X-C motif chemokine receptor 1)
- ERCC2 (ERCC excision repair 2, TFIIH core complex helicase subunit)
- EGFR (epidermal growth factor receptor)
- PTGS2 (prostaglandin-endoperoxide synthase 2)
- BRAF (B-Raf proto-oncogene, serine/threonine kinase)
- TNF (tumor necrosis factor)
- VCAM1 (vascular cell adhesion molecule 1)
- GNAS (GNAS complex locus)
- MTHFR (methylenetetrahydrofolate reductase)
- ABCG8 (ATP binding cassette subfamily G member 8)
- IL5 (interleukin 5)
- CYP17A1 (cytochrome P450 family 17 subfamily A member 1)
- APOE (apolipoprotein E)
- ESR2 (estrogen receptor 2)
- SOD2 (superoxide dismutase 2)
- LRPAP1 (LDL receptor related protein associated protein 1)
- NOS2 (nitric oxide synthase 2)
- IL6 (interleukin 6)
- LDLR (low density lipoprotein receptor)

Gene list: Biliary Tract Neoplasms
